Organism: Arabidopsis thaliana
Source: Plant Cistrome DAP-seq (O'Malley et al. 2016)
Assay: DAP-seq on native, methylated leaf genomic DNA
Peaks: 4621
Target rule: peak summit from 1,000 bp upstream to 200 bp downstream of the gene start

Genes with a peak near their start (1361):
ABCA4, ABCB20, ABCB21, ABCC1, ABCE3, ABCF2, ABCG31, ABCI11, ABCI17, ABI1, ACHT4, ACT3, ACT7, AFH1, AGAL1, AGL94, AGO1, AGO2, AGP21, AKR2, AKR4C11, AKR4C8, ALDH3F1, ALDH3I1, ALMT12,
ALMT9, APC7, APD1, APD2, APK3, APO2, APX2, AR192, ARF1A1C, ARFA1E, ARI1, ASG1, ASG4, ASIL1, AT-HSFA7B, AT-HSFB2B, AT1G01350, AT1G01450, AT1G01910, AT1G01920, AT1G02290, AT1G02300, AT1G02420, AT1G02890, AT1G02952,
AT1G03070, AT1G03140, AT1G03150, AT1G03560, AT1G03730, AT1G03740, AT1G04570, AT1G04645, AT1G04684, AT1G05870, AT1G06923, AT1G07400, AT1G07480, AT1G07820, AT1G07840, AT1G07850, AT1G08040, AT1G09040, AT1G09150, AT1G09421, AT1G09690, AT1G10330, AT1G10380, AT1G10640, AT1G11100,
AT1G11110, AT1G11320, AT1G11730, AT1G11990, AT1G12244, AT1G13350, AT1G13360, AT1G13640, AT1G13755, AT1G13850, AT1G14120, AT1G14200, AT1G14205, AT1G14300, AT1G14680, AT1G14910, AT1G15405, AT1G15970, AT1G16040, AT1G16080, AT1G16230, AT1G16635, AT1G16640, AT1G16840, AT1G18810,
AT1G18820, AT1G19110, AT1G19140, AT1G19210, AT1G19450, AT1G19710, AT1G19715, AT1G20120, AT1G20430, AT1G21281, AT1G21340, AT1G21350, AT1G21529, AT1G21550, AT1G21560, AT1G21722, AT1G22110, AT1G22270, AT1G23160, AT1G23500, AT1G24420, AT1G24580, AT1G26270, AT1G26300, AT1G26510,
AT1G26660, AT1G26740, AT1G26800, AT1G26900, AT1G27090, AT1G27135, AT1G27480, AT1G27670, AT1G27752, AT1G28540, AT1G29030, AT1G29040, AT1G29220, AT1G29250, AT1G29480, AT1G29580, AT1G29770, AT1G29810, AT1G29820, AT1G30070, AT1G30475, AT1G31080, AT1G31130, AT1G31450, AT1G31485,
AT1G32610, AT1G32620, AT1G32730, AT1G32920, AT1G33230, AT1G33490, AT1G33500, AT1G34419, AT1G34420, AT1G34470, AT1G35420, AT1G35660, AT1G38790, AT1G41820, AT1G44608, AT1G45242, AT1G45244, AT1G45246, AT1G45332, AT1G45403, AT1G47410, AT1G48190, AT1G48195, AT1G48220, AT1G48390,
AT1G48570, AT1G48830, AT1G50140, AT1G50220, AT1G50980, AT1G51020, AT1G51320, AT1G51340, AT1G52560, AT1G52590, AT1G53030, AT1G53050, AT1G54050, AT1G54840, AT1G55230, AT1G55530, AT1G57860, AT1G58170, AT1G59725, AT1G59860, AT1G59910, AT1G61100, AT1G61740, AT1G61860, AT1G62010,
AT1G62510, AT1G62730, AT1G62863, AT1G63220, AT1G63660, AT1G64260, AT1G65180, AT1G65230, AT1G66080, AT1G66090, AT1G66553, AT1G67000, AT1G67360, AT1G67365, AT1G67450, AT1G67470, AT1G67785, AT1G67910, AT1G67920, AT1G68360, AT1G68585, AT1G68630, AT1G69030, AT1G69250, AT1G70949,
AT1G71000, AT1G71850, AT1G72540, AT1G72660, AT1G72810, AT1G72960, AT1G73320, AT1G73380, AT1G74240, AT1G74320, AT1G75163, AT1G75166, AT1G75340, AT1G75980, AT1G76840, AT1G77150, AT1G77190, AT1G77420, AT1G78140, AT1G78150, AT1G78310, AT1G78400, AT1G79060, AT1G79160, AT1G79190,
AT1G79390, AT1G80520, AT1G80780, AT2G01023, AT2G01600, AT2G01710, AT2G02750, AT2G02770, AT2G03565, AT2G03770, AT2G05360, AT2G06000, AT2G06020, AT2G07687, AT2G12557, AT2G13273, AT2G14880, AT2G15292, AT2G15320, AT2G16460, AT2G16760, AT2G17020, AT2G17030, AT2G17036, AT2G17975,
AT2G18190, AT2G18670, AT2G18720, AT2G18721, AT2G18780, AT2G18917, AT2G18970, AT2G19260, AT2G19310, AT2G20080, AT2G20142, AT2G20560, AT2G20930, AT2G20940, AT2G20950, AT2G21120, AT2G21195, AT2G21510, AT2G21550, AT2G21980, AT2G22420, AT2G23090, AT2G23093, AT2G23834, AT2G24080,
AT2G24395, AT2G24513, AT2G24680, AT2G25320, AT2G25330, AT2G25355, AT2G25910, AT2G26110, AT2G26865, AT2G26970, AT2G27200, AT2G27580, AT2G28330, AT2G29820, AT2G30480, AT2G30550, AT2G30615, AT2G31985, AT2G32090, AT2G32140, AT2G32240, AT2G32820, AT2G32910, AT2G33280, AT2G33735,
AT2G34040, AT2G34300, AT2G34310, AT2G34370, AT2G34450, AT2G34460, AT2G36355, AT2G36360, AT2G36930, AT2G36940, AT2G37220, AT2G37435, AT2G37800, AT2G37900, AT2G38450, AT2G38600, AT2G39110, AT2G39415, AT2G39420, AT2G39580, AT2G39855, AT2G40290, AT2G40310, AT2G40710, AT2G40711,
AT2G40802, AT2G41160, AT2G41233, AT2G41415, AT2G41550, AT2G41620, AT2G42650, AT2G42900, AT2G42940, AT2G43018, AT2G43090, AT2G43160, AT2G43200, AT2G43450, AT2G43500, AT2G43560, AT2G43620, AT2G43630, AT2G44130, AT2G44290, AT2G44600, AT2G44820, AT2G45590, AT2G46540, AT2G46600,
AT2G46787, AT2G47200, AT2G47210, AT2G47530, AT2G47630, AT2G47710, AT2G47720, AT2G47740, AT2G47950, AT3G01316, AT3G02500, AT3G03160, AT3G03610, AT3G03826, AT3G04220, AT3G04525, AT3G05152, AT3G05327, AT3G05760, AT3G05835, AT3G06530, AT3G07090, AT3G07150, AT3G08600, AT3G08960,
AT3G09010, AT3G09020, AT3G09340, AT3G09405, AT3G09440, AT3G10439, AT3G11770, AT3G12050, AT3G12150, AT3G12460, AT3G13525, AT3G13950, AT3G14200, AT3G14981, AT3G15604, AT3G15770, AT3G15909, AT3G16610, AT3G17130, AT3G17350, AT3G17720, AT3G17800, AT3G18310, AT3G18580, AT3G18779,
AT3G18900, AT3G19520, AT3G19610, AT3G20180, AT3G20590, AT3G22040, AT3G22090, AT3G22910, AT3G23910, AT3G23970, AT3G24330, AT3G25011, AT3G25013, AT3G25600, AT3G25680, AT3G25750, AT3G26115, AT3G26130, AT3G26235, AT3G26340, AT3G26450, AT3G26510, AT3G26855, AT3G26890, AT3G27100,
AT3G27473, AT3G27870, AT3G27930, AT3G30540, AT3G30730, AT3G31430, AT3G42060, AT3G42155, AT3G42390, AT3G43432, AT3G43740, AT3G44140, AT3G44190, AT3G44428, AT3G44430, AT3G45242, AT3G45430, AT3G45440, AT3G45530, AT3G45810, AT3G45851, AT3G46070, AT3G46360, AT3G46390, AT3G46585,
AT3G46750, AT3G46770, AT3G47070, AT3G47543, AT3G47550, AT3G48220, AT3G48237, AT3G48240, AT3G48400, AT3G48900, AT3G49720, AT3G49970, AT3G50560, AT3G50620, AT3G50845, AT3G50860, AT3G51320, AT3G51690, AT3G51940, AT3G52302, AT3G53220, AT3G53550, AT3G53830, AT3G53840, AT3G53910,
AT3G54150, AT3G54160, AT3G54580, AT3G55240, AT3G55570, AT3G55573, AT3G55780, AT3G55795, AT3G55900, AT3G55910, AT3G56590, AT3G56740, AT3G57220, AT3G57810, AT3G57880, AT3G58150, AT3G58193, AT3G58196, AT3G58540, AT3G58820, AT3G60180, AT3G60210, AT3G60590, AT3G60710, AT3G61010,
AT3G61340, AT3G61389, AT3G61947, AT3G62260, AT3G62280, AT3G62285, AT3G63340, AT4G01020, AT4G01240, AT4G01460, AT4G01925, AT4G02425, AT4G02740, AT4G02920, AT4G03115, AT4G03120, AT4G03250, AT4G04614, AT4G04690, AT4G05240, AT4G05430, AT4G08263, AT4G08267, AT4G08270, AT4G08910,
AT4G08960, AT4G09530, AT4G10000, AT4G10330, AT4G10860, AT4G11160, AT4G11211, AT4G11911, AT4G12240, AT4G12290, AT4G12405, AT4G12410, AT4G13070, AT4G13490, AT4G13550, AT4G14260, AT4G14270, AT4G14272, AT4G14290, AT4G14300, AT4G15420, AT4G15545, AT4G15790, AT4G15930, AT4G16008,
AT4G16140, AT4G16550, AT4G16770, AT4G17080, AT4G17250, AT4G17585, AT4G17740, AT4G17780, AT4G17990, AT4G18450, AT4G18580, AT4G18590, AT4G18870, AT4G19045, AT4G19070, AT4G19430, AT4G20980, AT4G21105, AT4G21110, AT4G21445, AT4G21820, AT4G22000, AT4G22635, AT4G22740, AT4G22750,
AT4G22760, AT4G23680, AT4G23880, AT4G25370, AT4G25390, AT4G25550, AT4G26060, AT4G26180, AT4G26385, AT4G26390, AT4G26790, AT4G27020, AT4G27380, AT4G27652, AT4G27885, AT4G27890, AT4G28060, AT4G28340, AT4G28350, AT4G28480, AT4G28740, AT4G28870, AT4G29770, AT4G29905, AT4G29980,
AT4G30490, AT4G30500, AT4G31510, AT4G31620, AT4G31805, AT4G32130, AT4G32580, AT4G32590, AT4G32610, AT4G33180, AT4G33550, AT4G33660, AT4G33666, AT4G34290, AT4G34560, AT4G34930, AT4G35070, AT4G36648, AT4G36988, AT4G37022, AT4G37100, AT4G37560, AT4G38060, AT4G38340, AT4G38500,
AT4G38670, AT4G39290, AT4G39300, AT4G39880, AT4G39925, AT5G01010, AT5G01015, AT5G01215, AT5G01260, AT5G01350, AT5G01460, AT5G01881, AT5G02070, AT5G02240, AT5G02385, AT5G02430, AT5G02450, AT5G02811, AT5G03010, AT5G03285, AT5G03345, AT5G03350, AT5G03360, AT5G03435, AT5G03460,
AT5G03560, AT5G03705, AT5G03710, AT5G03900, AT5G04610, AT5G04680, AT5G04840, AT5G05710, AT5G05820, AT5G05830, AT5G06030, AT5G06550, AT5G06570, AT5G08180, AT5G08305, AT5G08391, AT5G09890, AT5G09910, AT5G09940, AT5G09960, AT5G10070, AT5G10080, AT5G10320, AT5G10880, AT5G11140,
AT5G11330, AT5G11340, AT5G12040, AT5G12110, AT5G13100, AT5G13130, AT5G14011, AT5G14020, AT5G14030, AT5G14560, AT5G14602, AT5G14650, AT5G15480, AT5G15550, AT5G15660, AT5G15805, AT5G15810, AT5G15940, AT5G16160, AT5G16170, AT5G17190, AT5G17410, AT5G17610, AT5G18037, AT5G18040,
AT5G18065, AT5G18130, AT5G18340, AT5G18475, AT5G18550, AT5G18970, AT5G19270, AT5G19480, AT5G19729, AT5G20220, AT5G20580, AT5G20820, AT5G22310, AT5G22390, AT5G23350, AT5G23380, AT5G23480, AT5G23490, AT5G24080, AT5G24250, AT5G25100, AT5G25280, AT5G25930, AT5G26640, AT5G26749,
AT5G28320, AT5G28920, AT5G33300, AT5G34882, AT5G35320, AT5G35960, AT5G36228, AT5G37400, AT5G37540, AT5G38020, AT5G39430, AT5G39460, AT5G39480, AT5G39770, AT5G39800, AT5G40400, AT5G40981, AT5G41612, AT5G41900, AT5G41950, AT5G42170, AT5G42220, AT5G42310, AT5G42560, AT5G42670,
AT5G42740, AT5G42840, AT5G42910, AT5G43660, AT5G44660, AT5G44690, AT5G44900, AT5G45170, AT5G45180, AT5G45775, AT5G46170, AT5G46450, AT5G46600, AT5G46890, AT5G47060, AT5G47160, AT5G47229, AT5G47570, AT5G47830, AT5G48040, AT5G48335, AT5G48350, AT5G48480, AT5G48570, AT5G49334,
AT5G49555, AT5G50460, AT5G51055, AT5G51130, AT5G51370, AT5G51440, AT5G52010, AT5G52150, AT5G52540, AT5G52810, AT5G52901, AT5G53100, AT5G53110, AT5G53150, AT5G53440, AT5G53680, AT5G53710, AT5G53720, AT5G53770, AT5G54165, AT5G54560, AT5G55210, AT5G55840, AT5G55970, AT5G55980,
AT5G56480, AT5G56570, AT5G56690, AT5G56700, AT5G57250, AT5G57460, AT5G57815, AT5G58420, AT5G58480, AT5G58510, AT5G58520, AT5G58530, AT5G59020, AT5G59130, AT5G59270, AT5G59610, AT5G60090, AT5G60150, AT5G60160, AT5G60170, AT5G60260, AT5G60590, AT5G60700, AT5G60800, AT5G60963,
AT5G60964, AT5G61340, AT5G61570, AT5G62200, AT5G62730, AT5G63195, AT5G63200, AT5G64170, AT5G64180, AT5G64395, AT5G64400, AT5G64572, AT5G64640, AT5G65900, AT5G65920, AT5G66500, AT5G67410, ATAF1, ATB' GAMMA, AtCDC48B, AtCDC48C, ATCSLB05, ATERDJ3A, ATH1, AtLEA4-1,
ATS9, ATSTE24, ATX1, AUD1, AUG2, BAG1, BAM5, BETA-UP, BGAL9, BGLU12, BGLU18, bHLH11, BHLH92, BI1, BIM3, BIOF, BOB1, BRIZ2, BSK11, BTI2, BZIP28, BZO2H1, CAD2, CAD3, CAD5,
CALS1, CAX3, CAX4, CCD1, CDC48, CDC48B, CDSP32, CER7, CFM2, CHX2, CIPK15, CIPK7, CLL2, CLPB4, CMT3, CNBT1, CNGC16, COBL10, COBL2, COPT6, cpHsc70-2, CPISCA, CPK2, CPN10, CPN20,
CPN60A, Cpn60beta2, Cpn60beta3, CR88, CRK32, CRK39, CUL2, CUTA, CYCB2;2, CYP71B34, CYP71B4, CYP72A8, CYP735A1, CYP76C1, CYP76C3, CYP94B3, CYP96A13, CYP96A14P, D2HGDH, D6PK, DAR6, DAZ3, DDB1A, DDB1B, DDI1,
DEG1, DER1, DER2.1, DGAT2, DIP2, DL3, DREB2A, DRG1, DRP4A, DRT111, DSK2, DTX1, DVL21, EBP, EBS, ECT2, EDA5, EIL1, EIN4, EIP9, EMB1586, emb1688, emb2004, EMB2016, EMB2107,
emb2184, EMB2219, emb2444, EMB2753, EMB3103, EML4, EMP1, ENODL10, ENODL11, ENODL5, EPF2, EPR1, ERF5, ERF71, ESP3, ETFBETA, EXO70B1, EXO70B2, EXO70H4, EYE, FADA, FBA6, FBA8, FD1, FdC1,
FER2, FER3, FER4, Fes1A, FEZ, FH, FIB, FIB1, FKBP13, FLA1, FLA11, FNR1, FRS3, FTSH12, ftsh4, FTSH6, FUS5, FUT12, GA2OX4, GAUT12, GC1, GER1, GFA2, GGPS3, GLIP5,
GLR1.1, GLR2.7, GolS2, GORK, GR1, GRIK1, GSL05, GSTF6, GSTF7, GSTL2, GSTU5, GulLO4, HCF173, HD2C, HDA08, HDA15, HDS, hemb2, HIP1, HMA3, Hop2, Hop3, HRD, HSC70-1, HSD3,
HSF4, HSFA2, HSFA7A, HSL2, HSP101, HSP17.4, HSP17.6A, HSP21, HSP23.6-MITO, HSP60, HSP70, Hsp70-15, Hsp70-2, Hsp70b, HSP70T-2, HSP81-2, HSP81-3, Hsp89.1, HSP90.1, IAA31, IDH-V, IGMT4, IMS2, iPGAM2, J2,
J3, JAL22, KAPP, KCO3, KCS13, KIS, KTI1, LAC11, LAP2, LATE, LBD26, LCR32, LGT8, LHCB4.2, LIL3:2, LOS2, LSU2, LTP3, LYM1, MAC5A, MAC5B, MAF5, MAP65-1, MAPKKK13, MAPR4,
MBF1C, MCD1, MCM8, MED19A, MED9, MEE49, MEE50, MEF7, MEK1, MGP3, MGT2, MGT7, MGT9, MIOX4, MIR156h, MIR167a, MIR319c, MIR398c, MIR404, MIR828, MIR850, MIR862, MIR863, MIRO2, MKS1,
MMZ2, MPK12, MSH1, MSH7, MSRB8, MTHSC70-2, MTM1, MYB32, MYB41, MYB59, MYB65, NAC017, NAC019, NAC069, NAC2, NAS3, NBS1, NdhO, NdhS, NF-YB13, NF-YB6, NF-YC13, NFXL2, NHX4, NIMIN-3,
NLP7, NOL, NRPB8A, NRPD4, NRPD7, NTMC2T5.2, NTMC2T6.1, NUP155, OBP4, OEP37, OFP4, OLEO1, ORG1, ORS1, PAO2, PAP17, PAP19, PARG2, PBG1, PBRP, PCL1, PCNA1, PCNA2, PDE345, PDLP8,
PDX1.2, PEX7, PGK, PHB2, PHB3, PHB5, Phox2, PHT1;4, PHT1;5, PHT1;9, PHYE, PI4K GAMMA 7, PIF4, PIP1B, PLMT, PMDH2, PMSR4, PMZ, PNM1, PNP-A, PnsB1, PPDK, PRE5, PRF3, PRK4,
PRORP1, PRP39, PRP40C, PRR7, PRR9, PSAF, PSK4, PSK6, PUB45, PUM12, PUM14, PUM3, PUR ALPHA-1, PUX5, PWP2, PYD1, QWRF7, RABB1a, RABC2A, RABG3B, RALFL10, RALFL17, RANBP1, RBP47B, RCA,
RD28, REF6, RER1B, RGLG1, RHA1, RHL2, RHL41, RHM3, ROC1, ROF1, RP2, RPF2, RPL10B, RPN12a, RPN1B, RPS18C, RPS2, RS41, RTFL15, RTFL20, RTFL4, SAP10, SAUR27, SAUR28, SAUR29,
SBI1, SBPASE, SCL33, SCPL11, scpl33, SCRL4, SEC5A, SEP2, SGP2, SGT1A, SIC, SK14, SK18, SK19, SKIP3, SKIP4, SKP2A, SKS1, SLAH4, SLP1, SLP3, SMAP1, SNL1, SNRK2.3, SOL1,
SOT7, SPDS3, SPT, SPT42, SPX1, SR30, SR34b, SR45a, SRF3, SRF6, SS2, STOMAGEN, STY2, SUC1, SUS6, SUVR4, SWC2, SYN1, SYTD, TAA1, TAF7, TBL2, TBL5, TCP14, TED6,
TEL1, TGA6, THA2, TIL, TIL2, TIN1, TIP3;1, TLP8, TMAC2, TOC75-IV, TOM22-I, TOPP1, TPK4, TPR14, TPR5, TPS10, TPX1, TRANS11, TRI, TRM14, TTL4, TTR1, TUA6, TUF, UBC1,
UBC11, UBC2, UBL5, UBP25, UCNL, UGT72E2, UGT74D1, UMAMIT15, UMAMIT38, UNE1, URED, UXS3, VAMP724, VAMP726, VDAC4, VIIIB, VIM1, VIN3, VIP2, VMA10, VPS26B, VPS46.2, VTI13, WRKY9, WUS,
XIJ, XLG1, XRCC3, XTH13, XTH14, XXT3, YAO, ZAT6, ZAT7, ZCW7, ZFP3

Regulon: HSFC1 binding targets
Family: HSF
Product: heat shock transcription factor C1
GEO sample: GSM1925357
